Organism: Homo sapiens
Source: Harmonizome dataset TargetScan Predicted Nonconserved microRNA Targets
Set type: microRNA
Association: target gene-microRNA associations predicted using nonconserved miRNA seed sequences
Measurement: association by computational motif search

Genes (79):
- FLRT2 (fibronectin leucine rich transmembrane protein 2)
- STX16 (syntaxin 16)
- SPATA31C1 (SPATA31 subfamily C member 1)
- UPF3A (UPF3A regulator of nonsense mediated mRNA decay)
- SPATA31C2 (SPATA31 subfamily C member 2)
- PHF20 (PHD finger protein 20)
- TRIM54 (tripartite motif containing 54)
- CD36 (CD36 molecule (CD36 blood group))
- EMC1 (ER membrane protein complex subunit 1)
- LCMT2 (leucine carboxyl methyltransferase 2)
- GAB2 (GRB2 associated binding protein 2)
- KBTBD11 (kelch repeat and BTB domain containing 11)
- COL4A5 (collagen type IV alpha 5 chain)
- TSTD3P (thiosulfate sulfurtransferase like domain containing 3, pseudogene)
- TMTC1 (transmembrane O-mannosyltransferase targeting cadherins 1)
- SPTLC1 (serine palmitoyltransferase long chain base subunit 1)
- SLCO3A1 (solute carrier organic anion transporter family member 3A1)
- NLGN3 (neuroligin 3)
- MAPK10 (mitogen-activated protein kinase 10)
- RABGAP1 (RAB GTPase activating protein 1)
- TOMM6 (translocase of outer mitochondrial membrane 6)
- CLEC3A (C-type lectin domain family 3 member A)
- SBF2 (SET binding factor 2)
- RSPO1 (R-spondin 1)
- SIRT5 (sirtuin 5)
- ZIK1 (zinc finger protein interacting with K protein 1)
- PROM1 (prominin 1)
- SLC36A1 (solute carrier family 36 member 1)
- THAP3 (THAP domain containing 3)
- ATXN7L1 (ataxin 7 like 1)
- ARHGEF17 (Rho guanine nucleotide exchange factor 17)
- CHRDL1 (chordin like 1)
- SYNJ2 (synaptojanin 2)
- IQGAP2 (IQ motif containing GTPase activating protein 2)
- MUC4 (mucin 4, cell surface associated)
- ALKBH1 (alkB homolog 1, histone H2A dioxygenase)
- NR2E3 (nuclear receptor subfamily 2 group E member 3)
- ZNF341 (zinc finger protein 341)
- FBLN7 (fibulin 7)
- AJAP1 (adherens junctions associated protein 1)
- CLEC4G (C-type lectin domain family 4 member G)
- ITSN2 (intersectin 2)
- PGD (phosphogluconate dehydrogenase)
- SLC6A1 (solute carrier family 6 member 1)
- CAMSAP1 (calmodulin regulated spectrin associated protein 1)
- STPG1 (sperm tail PG-rich repeat containing 1)
- ZMYND8 (zinc finger MYND-type containing 8)
- GRIN2C (glutamate ionotropic receptor NMDA type subunit 2C)
- LRRFIP1 (LRR binding FLII interacting protein 1)
- PYCR1 (pyrroline-5-carboxylate reductase 1)
- SFSWAP (splicing factor SWAP)
- PAFAH1B1 (platelet activating factor acetylhydrolase 1b regulatory subunit 1)
- AMIGO3 (adhesion molecule with Ig like domain 3)
- C2CD4C (C2 calcium dependent domain containing 4C)
- RBM22 (RNA binding motif protein 22)
- GPBP1 (GC-rich promoter binding protein 1)
- CLSTN3 (calsyntenin 3)
- JPT1 (Jupiter microtubule associated homolog 1)
- LPAR5 (lysophosphatidic acid receptor 5)
- STARD5 (StAR related lipid transfer domain containing 5)
- FGFRL1 (fibroblast growth factor receptor like 1)
- NLGN2 (neuroligin 2)
- MYOCD (myocardin)
- ZNF805 (zinc finger protein 805)
- IRX6 (iroquois homeobox 6)
- PRRG2 (proline rich and Gla domain 2)
- EPS8L2 (EPS8 signaling adaptor L2)
- PDCD2 (programmed cell death 2)
- PIAS4 (protein inhibitor of activated STAT 4)
- EMC8 (ER membrane protein complex subunit 8)
- MIDEAS (mitotic deacetylase associated SANT domain protein)
- GRIN1 (glutamate ionotropic receptor NMDA type subunit 1)
- ADAP2 (ArfGAP with dual PH domains 2)
- SLC2A4 (solute carrier family 2 member 4)
- TENM2 (teneurin transmembrane protein 2)
- BCL7A (BAF chromatin remodeling complex subunit BCL7A)
- MGRN1 (mahogunin ring finger 1)
- DMD (dystrophin)
- PTPN5 (protein tyrosine phosphatase non-receptor type 5)

Gene set: hsa-miR-4520b-5p
Link: http://www.targetscan.org/cgi-bin/targetscan/vert_70/targetscan.cgi?mirg=hsa-miR-4520b-5p
